Organism: Mus musculus
Source: miEAA, Cellular miRNAome Highly expressed mature

microRNAs (5):
- mmu-let-7c-5p
- mmu-let-7i-5p
- mmu-miR-100-5p
- mmu-miR-126a-3p
- mmu-miR-21a-5p

microRNA set: Highly expressed in Endothelial cell brain
